lomustine
Homo sapiens, DSigDB

Evidence: text mining of abstracts

Genes named with it (2):
- IDH2 (isocitrate dehydrogenase (NADP(+)) 2): PMID 21710625, 23269986, 21246521, 24162810, 23247800, 25054579
- MGMT (O-6-methylguanine-DNA methyltransferase): PMID 21710625, 23344797, 23269986, 24162810, 23247800, 25054579
